Srgn
Mus musculus, miEAA, miRTarBase mature

microRNAs (2):
mmu-miR-3074-2-3p mmu-miR-3470a
